primary autosomal recessive microcephaly 16
Danio rerio, Alliance of Genome Resources disease annotations

A primary autosomal recessive microcephaly that has material basis in homozygous or compound heterozygous mutation in the ANKLE2 gene on chromosome 12q24.

Identifier: DOID:0070289
Synonyms: ANKLE2-RELATED CONDITION; MCPH16
Parent terms: is a autosomal recessive primary microcephaly
Evidence codes: IEA electronic annotation; TAS traceable author statement

Associated genes (1):
- ankle2 (ankyrin repeat and LEM domain containing 2): implicated, TAS (oi5) PMID:35940133 | implicated via orthology, IEA based on ANKLE2 (Hsa), Ankle2 (Dme)
